Organism: Homo sapiens
Source: miEAA, Cellular miRNAome Highly expressed mature

microRNAs (9):
- hsa-let-7a-5p
- hsa-let-7f-5p
- hsa-miR-10a-5p
- hsa-miR-146b-5p
- hsa-miR-181a-5p
- hsa-miR-191-5p
- hsa-miR-26a-5p
- hsa-miR-486-5p
- hsa-miR-92a-3p

microRNA set: Highly expressed in CD34 cell
